# MP_IRIS_COLOBOMA

Organism: Mus musculus
Source: MSigDB 2026.2.Mm, Mammalian Phenotype Ontology

congenital defect of the iris in which some part of the structure is absent

Members (9):
Ndst1, Ltbp3, Smoc1, Hs2st1, Glce, Jag1, Cited2, Myo10, Slc13a4

Exact source: MP:0010714
